# replicative lifespan: decreased (glucose)

Organism: Saccharomyces cerevisiae S288C
Source: Saccharomyces Genome Database phenotype annotations

Genes whose perturbation gives this phenotype (1):
- PNC1 (nicotinamidase): null, classical genetics PMID:12736687

Parent terms: is a replicative lifespan: decreased
